Organism: Homo sapiens
Source: miEAA, miRPathDB GO Molecular function mature

microRNAs (4):
hsa-miR-6862-3p, hsa-miR-1184, hsa-miR-6784-3p, hsa-miR-509-3-5p

microRNA set: lipase binding
